Gene set: Caries (morphologic abnormality)
Species: Homo sapiens
Database: Enrichr library DisGeNET
Set type: genes associated with a disease
Resource: https://www.disgenet.org

Genes (55):
KPNA4, AQP5, AMELX, ADM, SOSTDC1, MMP14, CXCL10, LTF, MBL2, SMAD4, MMP2, TAS1R2, DMP1, BCOR, DMBT1, PIGA, RUNX2, S100B, PGLYRP2, ADHFE1, INHBA, MPPED2, PRDX2, TUFT1, AJAP1,
TNF, ACTN2, SDS, CAMP, MMP20, CCL28, BCORL1, ABCB6, GLUL, ENAM, TAS2R38, PRNP, S100A1, CARD14, MUC19, CXCR2, IL4, DEFB1, GFAP, PDZK1IP1, PRH1, PTS, CXCR1, MCCC2, IL10,
TRAV4, HNP1, TIMP2, C4BPA, CA6
